Organism: Rattus norvegicus
Source: Rat Genome Database disease ontology annotations
Evidence codes: ISS sequence or structural similarity

Genes annotated directly (1):
- Npnt (nephronectin): ISS from MouseDO

Disease: bilateral renal aplasia
A renal agenesis that is characterized by the absence of both kidneys at birth.
Identifier: DOID:0080200
Parent terms: is a renal agenesis
